sodium ion transmembrane transport (GO:0035725)
Caenorhabditis elegans, WormEnrichr library GO Biological Process AutoRIF Predicted zscore

Set type: genes predicted for the term from their co-expression with genes already linked to it

Genes (199):
ace-2, gta-1, F53B3.6, C05D12.3, bcat-1, sptl-2, spl-1, slc-36.2, F56F10.1, mlc-1, adt-2, gst-27, ugt-48, nkb-3, glt-1, pcp-3, pcp-4, ctsa-3.1, mup-4, nep-2, catp-5, gtl-1, Y43C5A.2, clec-56, gldc-1,
dec-7, gst-26, pho-1, ZK121.2, tdo-2, sma-5, vha-6, ttr-18, lim-9, vha-15, ifc-1, gas-1, rcs-1, trak-1, nspg-13, mans-2, kvs-5, R13D7.2, ifo-1, ads-1, klp-4, vha-16, nhx-2, ifb-2, mlt-7,
pat-2, dpf-1, vha-11, F22E12.1, C14H10.3, ttr-31, F49E2.2, ucr-2.2, hpo-34, itx-1, kin-2, nrfl-1, unc-82, catp-7, inx-16, nep-17, alp-1, fard-1, ampd-1, F45D3.2, pcp-1, Y16B4A.2, saeg-1, tyr-6, nhx-8,
dsc-4, kola-5, smp-2, cept-1, gly-5, xdh-1, arrd-14, ncx-1, hrg-11.3, pmp-1, mua-6, gcp-2.1, C26B9.5, T16G12.1, mct-3, vha-5, ifb-1, ifp-1, col-166, ncx-2, ifd-1, spin-1, snf-3, ctsa-2, R09H10.5,
T21C9.6, tmem-135, dpyd-1, pat-12, nep-22, apy-1, enpp-1, cah-3, ugt-17, alh-6, K11D9.3, idhg-2, ptr-24, fut-8, atn-1, bcf-1, pcp-2, aat-6, R10H10.3, tax-6, C18B2.5, Y32F6A.4, C18A11.3, kcc-2, lev-11,
AC3.5, col-168, asp-2, pgp-3, R07E3.1, act-5, ZC434.9, ifc-2, bar-1, K03B8.6, vha-12, srlf-32, F21D5.3, pes-7, tba-4, acs-5, dhcr-24, pxn-1, abt-4, T08B1.1, haf-4, Y54F10AM.8, math-4, asb-2, T19D12.1,
ZK1321.4, pept-3, vha-20, fbl-1, pept-1, lbp-6, ceh-18, Y45F10B.13, ifa-1, scav-1, ptr-14, T10G3.3, spig-11, aqp-7, C49A9.3, F07A11.4, got-1.2, fbxl-4, csq-1, Y102A11A.3, haf-9, H43E16.1, gyg-1, C23H3.2, cpz-2,
exc-15, cpr-5, F16F9.4, acy-3, bas-1, mrp-1, math-26, rhr-1, eps-8, mca-2, prdh-1, C31H5.6, mct-4, vha-4, cgr-1, elo-2, cah-5, gcst-1, rskn-2, Y47G6A.19, egl-8, strt-10, F09B12.3, sdha-1
